C18orf32
Homo sapiens, miEAA, NPInter mature

microRNAs (62):
hsa-miR-106a-3p hsa-miR-106b-3p hsa-miR-126-3p hsa-miR-1279 hsa-miR-1303 hsa-miR-138-2-3p hsa-miR-146a-3p hsa-miR-146b-3p hsa-miR-154-3p hsa-miR-15b-3p hsa-miR-17-3p hsa-miR-183-3p hsa-miR-186-3p hsa-miR-193a-3p hsa-miR-193b-3p hsa-miR-203a-3p hsa-miR-20a-3p hsa-miR-20b-3p hsa-miR-2278 hsa-miR-29a-3p hsa-miR-302a-3p hsa-miR-302b-3p hsa-miR-302c-3p hsa-miR-302d-3p hsa-miR-302e
hsa-miR-3120-3p hsa-miR-3123 hsa-miR-371a-3p hsa-miR-372-3p hsa-miR-373-3p hsa-miR-421 hsa-miR-4272 hsa-miR-4282 hsa-miR-487a-3p hsa-miR-512-3p hsa-miR-513a-3p hsa-miR-519a-3p hsa-miR-519b-3p hsa-miR-519c-3p hsa-miR-519d-3p hsa-miR-520a-3p hsa-miR-520b-3p hsa-miR-520c-3p hsa-miR-520d-3p hsa-miR-520e-3p hsa-miR-520f-3p hsa-miR-520g-3p hsa-miR-520h hsa-miR-526b-3p hsa-miR-539-5p
hsa-miR-545-3p hsa-miR-548b-3p hsa-miR-548s hsa-miR-589-3p hsa-miR-607 hsa-miR-615-3p hsa-miR-628-3p hsa-miR-656-3p hsa-miR-802 hsa-miR-888-3p hsa-miR-93-3p hsa-miR-934
